Organism: Homo sapiens
Source: Harmonizome dataset GO Biological Process Annotations 2025
Set type: biological process
Association: gene-biological process associations from curated gene annotations
Measurement: association by literature curation

Genes (28):
GHRL GHSR RIMS2 CAMK2G CYB5R4 TOR2A SNX19 CPAMD8 CRHR1 FFAR4 EXOC3L1 HNF1A PDHX EDN1 CDK16 IL6 GHRH GALP FAM3B ECRG4 PARK7 EDN3 SLC30A8 NEUROD1 RAB1A
ADCYAP1 MAFA PTPRN

Gene set: peptide hormone secretion
The regulated release of a peptide hormone from a cell. (Gene Ontology, GO_0030072)
Link: http://amigo.geneontology.org/amigo/term/GO:0030072
